Gene set: Corneal and conjunctival epithelial cells in Eye
Species: Homo sapiens
Database: Enrichr library Descartes Cell Types and Tissue 2021
Set type: marker genes of a cell type
Resource: https://descartes.brotmanbaty.org/bbi/human-gene-expression-during-development/

Genes (325):
EPHX3 CXCL8 ELF5 TMPRSS4 DEGS2 NR4A2 TMEM139 EPCAM TFF3 CEACAM6 AGMAT TTC22 SMIM5 SPATA2 EPS8L2 SYTL2 STAP2 KRT8 NHERF1 ZNF526 KRT15 FOXA1 POLR2M KRT4 RN7SL118P
SLPI SLC44A4 SPINK9 CCL28 MPZL3 ZDHHC12 NDUFA2 GPR87 STEAP4 PNMT S100A8 TMEM191A TMEM71 MUC1 GBP3 SDSL PTPRH KRT19 MMEL1 CLDN3 CLDN4 ZNF703 CDKN2B GET4 ENPP5
GADD45B PRSS22 TACSTD2 ELF3 F3 SMAGP SMIM22 CFAP144 RAB25 BSPRY RHOV GRHL2 MUC5B BNIPL TINCR GDF15 MESP1 MAL2 UBXN10 KRT5 SPINK1 HEBP2 SLC16A5 CYP2F1 TRIM29
SECTM1 SLC23A3 AGR3 NDUFS5P1 SPTA1 HTATIP2 HOPX NANS CYB561 LYPD3 MYBPC3 ADGRF1 TEX101 NFKBIA SERINC2 PLAC8 ZNF629 CP NKAPL STARD10 C1orf116 FXYD3 NECTIN4 SERPINB2 RASSF7
CEBPA IKZF2 SCGB3A1 EPPK1 APOBEC3A CFB SDC4 COXFA4L3 LCN2 TSTD1 PKP1 PROM2 KCP TMPRSS2 SCEL STX19 S100A9 F2RL1 EXPH5 LYPD2 ANXA3 TMEM54 SPINT1 ERBB2 MIR1199
AGR2 ENC1 CAPN13 KRT13 SERPINA1 MEIS1-AS3 SLC6A14 GALNT4 A4GALT CYP4B1 AGA KRT18 TNFSF15 AQP3 UPK2 IL1RN B4GALT5 H2AJ CXCL1 SPRR3 ZNF750 MAPK13 CDC50B RARRES1 RAB11FIP1
MCL1 MUC16 VSIG2 TJP3 SLC16A13 SLC35C1 MPZL2 SCGB1A1 PPDPF LIPH ABHD11 PGBD3 MUC20 PRSS8 SPRR1B CD55 CAPNS2 TET2-AS1 ACSM3 SPR CFD PSCA ASCL2 PTPN6 EPN3
VAMP8 VTCN1 SDC1 PP2D1 POLR2J3 IL18 NHP2 RIPK4 ST14 CLCF1 KRT7 SULT2B1 PSD4 GBA3 IL1R1 DSP BIK TMEM79 ASS1 SERPINB1 UPK1B IQANK1 PLAAT4 RHCG JUNB
AP1M2 EHF MACC1 TMC4 IER3 MAFF ADIRF TSPAN1 SPINT2 ESRP2 ELMO3 HES2 HDAC11 LINC01019 UMODL1 PPP1R3B IER2 PERP EPHA1 NHSL3 SLCO4C1 IER3IP1 WFDC2 GJB2 S100A6
MUC15 TPPP SACK1H MYH14 GCHFR FUT2 BCL10 SFN NR2F6 WNT4 RPL37P2 ST6GALNAC1 CXCL14 GPR108 CRIP1 S100P SH2D3A TLR5 MUC4 ZNF503-AS1 PLA2G2A AGTRAP ATF3 LY6E EPS8L1
CDKN2A ANXA1 SYTL5 KNG1 MGST1 IRF2BP1 CD82 POF1B C19orf73 MYCL CD9 BACC1 BCAS1 CLDN1 WDR24 CHMP2A KRTCAP3 XDH FAM3D IGIP CHI3L1 ASPG RNPEPL1 KCNE3 ADRB1
SACK1A SDR16C5 SYTL1 C19orf33 ARHGEF38 CXCL17 B3GNT3 GCNT3 ANKRD35 GPRC5A DSC3 GFUS MROH6 LAMB3 CX3CL1 FA2H EVPL LGALS3 CLDN7 DAW1 SH2D4A ZNF689 CLEC4M ATP12A BBOX1
CAPS SLC34A2 SYT8 GGT6 GNA15 GABRP CLIC3 C6orf132 KRT23 GRHL1 AMN H19 CBLC TMC5 LITAF MISP MSLN CDC42BPG MST1L BIRC3 TMEM184A ITPKC ZBTB7B PIGR SDF2L1
